Organism: Homo sapiens
Source: DisGeNET, all sources
Class: Disease or Syndrome

Score 0.1 to 0.3 (5):
- CDX1 (caudal type homeobox 1)
- CDX2 (caudal type homeobox 2)
- MUC2 (mucin 2, oligomeric mucus/gel-forming)
- PTGS2 (prostaglandin-endoperoxide synthase 2)
- TP53 (tumor protein p53)

Score below 0.1, mostly text-mined (261):
MT-CO2, MTCO2P12, CDKN2A, TFF2, MUC1, MUC5AC, SOX2, APC, IL1RN, CTNNB1, IL1B, MLH1, BCL2, RUNX3, CXCL8, IL10, MUC3A, MUC6, TFF3, H3P10, CDH17, ERBB2, IL6, TERT, TLR4,
LGR5, NOD1, MUC3B, MUC17, CCND1, BMI1, BMP4, CDH1, CDKN1A, CLDN7, DEFA5, FGF2, GSTP1, GUCY2C, HNF4A, IL1A, MUC4, SI, SOX9, SPP1, HDAC6, RASSF1, SMOX, SLC12A9, NOD2,
CT83, COMMD3-BMI1, ACTB, ADRA1B, AHR, ALDH2, AMH, ANXA1, FAS, FASLG, ATOH1, BAG1, BGN, BMP2, C1QBP, CA1, CCND3, CD8A, CD14, CD44, CDKN2B, CEACAM5, CFTR, CHGA, CLU,
CCR5, CCR7, CLDN3, CTSE, CYBA, CYP2C19, CYP2E1, CYP3A4, DAP, NQO1, DMBT1, EGF, EGFR, EPHB2, F3, FGF1, FGF13, FGF14, FLI1, FTL, GAST, GLI3, GML, GPI, GRB7,
GSTM1, GSTT1, HDGF, HGD, HLA-DQA1, HLA-DRB1, HOXA10, HES1, HSPA1A, HSPA1B, HSPA2, HSPA5, IFI27, IGFBP3, IL4, ING2, IREB2, CD82, KCNH2, KRAS, L1CAM, LEP, LGALS1, LLGL2, LOX,
LRPAP1, MBL2, MDM2, MET, MGMT, MGST1, MIF, MMP1, MMP9, MOS, MPO, MT2A, NOTCH1, ODC1, OGG1, PGC, ABCB1, SERPINB5, PITX1, PLK1, POU2F1, PRKAA1, MAPK1, PSMD9, PSMD10,
PTEN, PTPN11, NECTIN1, RAD51, RARG, RB1, S100A8, SATB1, CCL5, SKP2, SLC22A1, SNRPN, NR2F2, TFRC, TGFBR2, THBS1, TIMP1, TIMP2, TIMP3, TLR1, TLR2, TNF, TPT1, TRAF1, TYMS,
VEGFA, VIL1, XBP1, XRCC1, MZF1, ZMYM2, LEPQTL1, PSCA, PLA2G10, NR0B2, ELP1, XPR1, PDLIM7, PPIG, HAND1, ATG5, GDF15, IPO13, PIAS3, ZNRD2, MRPL28, DCTN6, SUB1, WDHD1, ANXA10,
SPART, TBC1D9, PACS2, SATB2, AMACR, PAMR1, ZBTB20, PDCD4, PCDH17, NXT1, IL22, TRAT1, TMED7, GAL, CLDN18, DTL, UFM1, ACSL5, KRT20, PGPEP1, FBXW7, ITLN1, PACS1, ST6GALNAC1, GKN1,
MUC13, HACE1, ACE2, TP53AIP1, IFIH1, SLC19A3, REG4, PPP1R1B, RIOX2, ISX, SAT2, CTHRC1, SLFN5, BHLHA15, ZIK1, RNF180, TICAM2, LIAT1, MIR129-2, MIR137, MIR155, MIR192, MIR196A1, MIR203A, MIR21,
MIR22, MIR223, MIR29C, MIR34C, MIR17HG, MIR135B, POTEF, CD24, TMED7-TICAM2, H3P9, H3P23

Disease: Intestinal metaplasia
UMLS: C0334037
